Organism: Sus scrofa
Source: Gene Ontology annotations
Aspect: biological process
Evidence codes: IEA electronic annotation; ISS sequence or structural similarity

Genes annotated directly (1):
- CDC42 (cell division cycle 42): involved in, IEA; ISS

Genes annotated directly: involved in, IEA (4):
PPT1, CLN3, ANKFY1, AXL

GO term: positive regulation of pinocytosis
Any process that activates, maintains or increases the rate of pinocytosis. Pinocytosis is the process in which cells take in liquid material from their external environment; literally 'cell drinking'. Liquid is enclosed in vesicles, formed by invagination of the plasma membrane. These vesicles then move into the cell and pass their contents to endosomes.
Identifier: GO:0048549
Synonyms: up regulation of pinocytosis; up-regulation of pinocytosis; upregulation of pinocytosis
Parent terms: is a positive regulation of endocytosis; is a regulation of pinocytosis
Regulates: positively regulates pinocytosis
